# transcription elongation factor activity

Organism: Gallus gallus
Source: Gene Ontology annotations
Aspect: molecular function
Evidence codes: IBA biological aspect of ancestor; IEA electronic annotation

A molecular function that stimulates the elongation properties of the RNA polymerase during the elongation phase of transcription. A subclass of transcription elongation factors enable the transition from transcription initiation to elongation, while another class rescue stalled RNA polymerases.

Genes annotated directly (4):
- A0A8V0ZKV7: enables, IEA
- CDK9 (cyclin dependent kinase 9): enables, IEA
- WDR43 (WD repeat domain 43): enables, IEA
- EAF2 (ELL associated factor 2): enables, IBA; IEA

Genes annotated directly: enables, IBA (4):
TCEA3, EAF1, TCEANC, TCEANC2

Identifier: GO:0003711
Parent terms: is a transcription regulator activity
